Organism: Saccharomyces cerevisiae
Source: YeastCyc, ConsensusPathDB

Genes (2):
SAM2, SAM1

Pathway: S-adenosyl-L-methionine biosynthesis
